ZNF829 (zinc finger protein 829)
Homo sapiens, ChEA3 tissue library, hematopoietic

Content: genes co-expressed with the factor in samples of this tissue

Co-expressed genes (300):
FGF7P2 ABHD17AP8 HNF4A RP11-822E23.5 AC073135.4 MTCO1P43 RP5-925F19.1 SCN2A RP11-358N4.3 NMNAT1P3 GS1-541M1.2 OR7A3P OR6Q1 SNRPCP17 NKX3-1 LINC02572 RP11-312J18.7 RP11-12D5.2 FOSL1P1 TLR12P GLUD1P4 SMCP CEACAMP8 ZNHIT1P1 RP11-790I12.3
ENPP7P1 FAM201B KRTAP4-11 RP11-241F15.5 RP11-1281K21.9 RP1-85D24.1 RP11-159K7.1 VN1R69P HLA-F RP1-85D24.2 AP000889.2 ZNF735 NEFMP1 ZNF713 MYORG ZKSCAN5 ANKRD26P2 RP1-85D24.3 KRT18P47 TAAR2 NBEAL1 CNKSR3 SAG NME5 GAPDHP37
RP11-88L20.1 WWC1 RP11-589M2.1 OPRD1 DNAH3 TRABD2A PON2 SRGAP1 SRIP3 ARL13B PCDHA4 DOCK8-AS1 SHISA9 ZNF793 CTC-412M14.6 ERBB2 CATSPERG DNAL1 UNC80 TSLIG3C POLR1HASP BCAS4 CIMAP1D MOBP SSTR2
PDE4C AC018865.5 TPD52L1 SYTL2 TLCD2 DRAM2 OR5AK2 TRIM4 MARVELD3 AL023806.1 SIM2 ZNF382 CYB5R4 ARHGEF10 DACT3 WTIP APCDD1L WDPCP RP11-111M22.2 DMRTA2 USP44 CA5A C2orf92 KIR3DX1 SLC16A10
LDHAL6CP TSPAN10 CHST6 MRGPRX1 DRAXIN FGFR2 FGFR3P5 RP11-286N22.8 KCNV1 RP11-492D6.3 ADAMTSL3 RIMS2 BEND2 SIGLEC11 INSL6 DNAH17 ENSAP1 RP11-402K9.1 CYP27C1 ADAMTS4 DCP1A SLC1A6 PLEKHA1 TRBV6-9 BARX2
OR4A41P ZNF774 PLD5 TYRO3 TACC2 ABCC9 PLEKHA3 MPLKIP CA14 FBXO27 DCDC1 ONECUT3 PTPN14 MYO15A HAP1 GDPGP1 SLC30A4 PPP1R2B NOX5 CTD-2345H1.1 USHBP1 KCTD19 NALCN C4orf36 GREB1
FBLIM1 HINFP EFCAB12 SCN3B OLA1P3 L2HGDH STAP2 NPFFR1 MGAT4C ZC3H11D AC073065.3 COLEC12 ABCA9 ZNF716 SRIP2 ARPIN CTRC USP9YP9 PLPP2 SLC28A2 HES2 TNNT2 EFCAB11 SH2D3A TERB1
SLC1A2 CDKL5 MOGAT3 GSDMA BMPR1A OR4C7P DENND2A ACTR3C CFAP221 TARM1 ADGRF1 HTRA4 APOOP1 ADGRG2 XKR9 ZNF554 ZSCAN4 XRCC2 MAST1 PLA2G4C TMEM130 GTF2IRD2 SLC29A4 C5AR2 UGGT2
SLC14A2 HAMP HSPA8P6 ARHGAP28 MYH7B ACBD7 AC002429.5 KCNB1 SOX13 RPH3A TMC7 ATP6V0D2 OPA3 CIBAR1P2 BCL2L15 NXNL2 CDC20B ZBTB8B ZNF843 ZNF471 PCDHB1 MRPS17P1 P2RX5-TAX1BP3 AC156455.2 TFAP4
SULT1B1 SAMD5 RP11-551L14.4 NKAIN1P1 SPIRE2 CPT1C MAS1 INTU GDA AKR1B15 FITM2 SCD5 GEMIN6 AC005086.2 RP11-1016B18.1 IGHVII-30-43 RP11-570L14.1 GPR157 MIR9-1HG KCNG4 AC008132.13 DNAH11 RPAP2 SLC3A1 CCDC198
GLB1L3 DISP2 HELB ZNF786 TTC16 KCNE4 LRRC74B TCF23 TMPRSS11BNL ZNF114 AADACL4 SLC25A53 SULT2A1 CHST9 ZBTB8A ANKS4B DLGAP1 ZNF442 LHFPL5 INO80C CYP4F11 EMP2 MIPOL1 CMC2 SCIN
CNDP1 TRIM73 GHR NR1I3 COX6CP6 ABHD12B SEC14L3 TTC7B SLC18A1 PTGIR SLC35E3 FBXO15 RNF207 IYD GTF2IRD1 MTRFR FOSL1 ZNF519 RP11-606M12.1 PRSS27 RILPL1 FGF13 AS3MT RP11-382D8.5 GALR1
